Organism: Gallus gallus
Source: miEAA, miRBase Seed family mature

microRNAs (1):
- gga-miR-1693

microRNA set: CAAAGGA
